Kinase: CK1gamma3
Species: Homo sapiens
Database: KEA3, NetworKIN library
Content: substrates predicted by NetworKIN

Predicted substrates (12):
FOXO1 GLI1 GLI2 GLI3 IPMK PPP1R14A PRL RPS6 TP53 YWHAB YWHAQ YWHAZ
